GO term: acetyl-CoA carboxylase activity
Species: Aspergillus nidulans FGSC A4
Database: Gene Ontology annotations
Description: Catalysis of the reaction: ATP + acetyl-CoA + HCO3- = ADP + phosphate + malonyl-CoA.
Identifier: GO:0003989
Parent terms: is a CoA carboxylase activity
Aspect: molecular function
Evidence codes: IBA biological aspect of ancestor; IEA electronic annotation; ISA sequence alignment

Genes annotated directly (1):
- ANIA_06126 (acetyl-CoA carboxylase ACC1): enables, IBA; IEA; ISA PMID:9871120
